mmu-miR-3092
Mus musculus, Enrichr library TargetScan microRNA 2017

Set type: predicted targets of a microRNA
Resource: http://www.targetscan.org/

Genes (1721):
2510039O18Rik, 2900026A02Rik, 6430548M08Rik, A1cf, A4gnt, Aak1, Aar2, Aasdhppt, Abca1, Abcc4, Abcc5, Abcd1, Abce1, Abcg4, Abhd10, Abhd2, Abhd8, Abi3, Abtb3, Acaca, Acadm, Acap1, Ace, Acp1, Acrv1,
Acsbg1, Actc1, Actl6b, Actr2, Acvr1c, Acvr2a, Acvr2b, Adam10, Adam22, Adamts16, Adamts4, Adamts5, Adcy1, Adcyap1r1, Add2, Adgra2, Adgrg6, Adhfe1, Afap1, Afap1l2, Afdn, Aff2, Afmid, Agfg1, Agfg2,
Agps, Agxt2, Ahcyl2, Aif1l, Aifm2, Akap1, Akap13, Akap7, Akna, Akt1, Akt3, Aldh1a2, Alg10, Alx4, Ambra1, Amd1, Amer1, Amigo3, Amotl1, Amotl2, Amtn, Anapc2, Angel1, Ank3, Ankrd13b,
Ankrd34a, Ankrd34c, Ankrd44, Ankrd50, Anks1, Ano10, Ap1g1, Ap3d1, Ap5z1, Api5, Aqp3, Aqp4, Arb2a, Arf3, Arfgap3, Arg1, Arglu1, Arhgap20, Arhgap27, Arhgef12, Arhgef37, Arih1, Arnt2, Arpp19, Arrb1,
Arrdc3, Ascc3, Ascl1, Asf1a, Asic1, Bnc1, Asprv1, Astn1, Tat, Atat1, Atg4b, Atoh8, Atp10b, Atp11b, Atp1a2, Atp1a3, Atp2b2, Atp8a1, Atpaf1, Atrn, Atxn1l, Atxn7l3, Auts2, Azin1, B3galnt1, B4galnt1,
Bace1, Baz2a, Bbs4, Bbx, Bcam, Bcat1, Bcl11a, Bcl2l13, Bcl9l, Bend4, Bet1l, Bex3, Bhlhe22, Bloc1s6, Bltp3a, Bmf, Bmpr1b, Bmpr2, Bms1, Bnc2, BOD1L1, Boll, Borcs5, Bpifb4, Bpnt2,
Brd4, Bspry, Btbd9, Btg1, Btg2, C10ORF10, C10ORF105, C10ORF55, C11ORF45, C11ORF84, C11ORF86, C15ORF39, C16ORF45, C16ORF82, C16ORF90, C16ORF92, C17ORF102, C18ORF25, C1galt1, C1ORF115, C1ORF116, C1ORF158, C1ORF21, C1ORF43, C1ORF94,
C1ql4, C1qtnf1, C1QTNF8, C20ORF194, C20ORF27, C22ORF24, C2cd4a, C2cd4c, C3ORF58, C5ORF56, C5ORF64, C6ORF223, C6ORF89, C8ORF4, C9, C9ORF16, C9ORF47, C9ORF66, Ca13, Ca5b, Cabp7, Cacna2d2, Cacnb4, Cadm2, Cadm4,
Cadps, Calcoco1, Calm3, Calr, Camk1g, Camk2a, Camk2n1, Camkk1, Camkmt, Capn12, Capn5, Caprin1, Capza1, Carf, Casq2, Catsper3, Cbfa2t3, Cbl, Cbx5, Cc2d1b, Ccdc126, Ccdc141, Ccdc40, Ccdc88b, Ccdc89,
Cckbr, Ccl11, Ccl7, Ccna2, Ccnd1, Ccnd2, Ccnf, Ccnl2, Ccnt2, Ccpg1, Ccsap, Ccser2, Cd207, Cd274, Cd3e, Cd55, Cd6, Cd74, Cd84, Cd93, Cdc23, Cdc42, Cdc42bpg, Cdcp1, Cdh6,
Cdhr1, Cdk12, Cdk4, Cdk6, Cdkn1a, Cdkn2d, Celf1, Celf5, Celsr2, Cenpb, Cenpf, Cep97, Cercam, Cers3, Ces5a, Cfap210, Cfap263, Cftr, Cgnl1, Cgref1, Chac1, Chad, Chd6, Chd9, Chek1,
Chic1, Chmp7, Chrm1, Chrna4, Chst1, Chst15, Cic, Cimap3, Cisd2, Clasp2, Clcn4, Clcn5, Clcn6, Cldn8, Clec16a, Clec3a, Clec4e, Clec5a, Clic4, Clic5, Clip3, Clk4, Cln6, Cln8, Cltc,
Cluh, Cmtr1, Cnga4, Cngb3, Cnn1, Cnnm1, Cnnm2, Cnot6l, Cntn5, Cntnap2, Cog6, Col11a2, Col4a4, Col4a6, Col7a1, Commd2, Cops6, Cops7a, Copz1, Coro1c, Coro6, Cpa1, Cplx2, Cpped1, Cpxm2,
Crabp1, Creb3l2, Creb5, Crebbp, Crebzf, Creld2, Crip3, Cs, Csad, Csgalnact1, Csmd2, Csrnp2, Ctnnbip1, Ctnnd1, Ctns, Cttnbp2nl, Ctxn3, Cuedc1, Cul2, Cul4b, Cux1, Cx3cl1, Cxcl12, Cxcr4, CXORF36,
Cybrd1, Cylc2, Cyp19a1, Cyp1a2, Cyp1b1, Cyp24a1, Cyp46a1, CYP4A11, Cysltr1, Cyth2, Cyth4, D630045J12Rik, Dbndd1, Dcaf10, Dcaf11, Dcaf7, Dcdc2a, Dchs1, Dck, Dclk1, Dctd, Dctn5, Dcun1d4, Dcun1d5, Dcx,
Ddost, Ddx54, Def8, Dele1, Dennd1c, Dera, Dgke, Dgkg, Dgki, Dhcr24, Dhrs11, Dhrs13, Dhtkd1, Dhx33, Diaph1, Dido1, Dio2, Dip2a, Dip2b, Diras2, Disc1, Dlg2, Dlg4, Dlgap2, Dmkn,
Dnaaf10, Dnaja2, Dnajb12, Dnajb14, Dnajc5g, Dnm3, Dock4, Dph5, Drp2, Dtna, Dusp6, Dvl3, Dydc2, Dyrk1a, Ebf4, Ece1, Eda2r, Eefsec, Eeig1, Efhd1, Efna1, Efr3a, Efs, Eftud2, Egr3,
Ehbp1, Ehhadh, Eif4e3, Eif4ebp2, Eif4h, Eif6, Elavl3, Elf2, Elfn2, Elk4, Ell2, Elmo1, Emc8, Emp2, Enah, Enkur, Eno2, Enpp1, Entpd7, Entrep2, Hlf, Epb41l5, Epha10, Epn3, Erbb4,
Ercc4, Ereg, Ermap, Espn, Esr1, Etfrf1, Etnk1, Ets1, Etv6, Exoc5, Exoc6, Extl2, Eya2, F11r, F13a1, F2r, Faim2, Fam120c, Fam124a, Fam131b, Fam131c, Fam13a, Fam167a, Fam168b, Fam171a1,
Fam171b, Fam177a, Fam199x, Fam20a, Fam217b, Fam219a, Fam32a, Fam47e, Fam53b, Fam81a, Fan1, Fat3, Fbn1, Fbrs, Fbxl18, Fbxl20, Fbxl4, Fbxl5, Fbxo11, Fbxo33, Fbxo43, Fcmr, Fcrl1, Fev, Fgd4,
Fgf12, Fgf2, Fgfr1, Fgr, Fhip2a, Fkbp14, Fkbp9, Flad1, Flna, Flot2, Flt1, Flt3l, Fmnl2, Fnbp1, Fndc5, Fndc8, Fosl2, Foxa3, Foxd1, Foxd2, Foxe1, Foxg1, Foxj2, Foxk1, Foxm1,
Foxn2, Fras1, Frat1, Frs2, Furin, Fus, Fut4, Fut8, Fut9, Fxn, Fxr2, Fyb1, Fyco1, Fyn, Fzd3, Fzd4, Gabra2, Gabra3, Gabrb3, Galk2, Galnt13, Galnt16, Gan, Gas2l1, Gas2l2,
Gas7, Gask1b, Gatad2a, Gcsam, Gdf11, Gen1, Get4, Gfra1, Ggps1, Ggt7, Ghrh, Gid4, Gid8, Gipc3, Gjd3, Gk, Glcci1, Glrb, Glyctk, Gm14569, Gmnc, Gnat1, Gnb1, Gnb3, Gnl1,
Golgb1, Golm1, Gp5, Gpatch2, Gpbp1, Gpd2, Gpkow, Gpr132, Gpr173, Gpr26, Gpr3, Gpr88, Gprc5a, Gprin1, Gpx8, Grb10, Gria1, Grin2a, Grip1, Grk3, Grk6, Gsg1l, Gsk3b, Gspt1, Gstm2,
Gtf2h1, Gtf3c3, Gtpbp1, Gsr, Gzf1, H1f0, H1f10, H2aj, H2bc21, Hamp, Hapln1, Havcr1, Hcfc1, Hcfc1r1, Hcn2, Hdac1, Hdac9, Hdlbp, Hdc, Hectd1, Hectd3, Hexim1, Hexim2, Hey1, Hhla1,
Hic2, Hif1an, Hipk1, Hipk2, HLA-DOA, Hlcs, Hmg20a, Hmgb1, Hmgcs2, Hmgxb4, Hnf1b, Hnrnpa3, Hnrnpc, Hnrnpu, Hook3, Hoxa11, Hoxb9, Hoxc5, Hp1bp3, Hs3st4, Hs6st3, Hsd11b2, Hspb7, Htr7, Hunk,
Hydin, Ibsp, Icam5, Icos, Idh3a, Ifitm2, Ifnlr1, Igdcc3, Igdcc4, Igf1r, Igfbp4, Igfbp5, Igfbp6, Igsf9b, Ikbkg, Ikzf1, Ikzf4, Il13ra1, Il1rap, Il21r, Il23a, Il2rb, Ildr1, Ildr2, Impact,
Ina, Incenp, Ing4, Inpp4a, Ip6k1, Ipcef1, Ipmk, Ipo7, Iqcj, Iqsec3, Irf6, Irgq, Isca1, Islr2, Itga3, Itga9, Itgav, Itgb3, Itgb8, Itpk1, Itpr1, Itprid2, Jade2, Jph2, Kalrn,
Kansl1, Kazn, Kbtbd11, Kcna1, Kcna5, Kcna6, Kcna7, Kcng3, Elk1, Kcnj11, Kcnk10, Kcnk6, Kcnma1, Kcnn3, Kcnq2, Kcns1, Kcnt2, Kctd12, Kctd15, Kctd16, Kctd3, Kctd8, Kdm2a, Kdm5a, Kdm7a,
Kdsr, KIAA1211, KIAA1324L, KIAA1522, KIAA2026, Kif13a, Kif1a, Kif21b, Kif3c, Kif5c, Kif6, Kl, Klc1, Klc2, Klf12, Klf13, Klhdc1, Klhl1, Klhl14, Klhl20, Klhl24, Klhl25, Klhl3, Kmt2d, Kndc1,
Kpna4, Krt1, Krt13, Krt6a, Krt73, Krt74, Krt82, Krtap4-2, Ksr2, L2hgdh, L3mbtl4, Lama3, Lcor, Lcorl, Leprot, Lgals8, Lgals9, LGALS9C, Lgi3, Lhfpl2, Lifr, Limch1, Lin7a, LINC01465, Litaf,
Lmna, Lmx1b, Lox, Lpar1, Lpar3, Lpgat1, Lpin1, Lpl, Lratd1, Lratd2, Lrch1, Lrp1, Lrp12, Lrp2bp, Lrp4, Lrp6, Lrp8, Lrrc51, Lrrc55, Lrrc69, Lrrtm2, Lrrtm3, Lsamp, Lsm2, Lss,
Ltn1, Luc7l3, Lynx1, Lypd6, Lyrm4, Maco1, Mageb1, Mal, Man2a2, Maneal, Mansc1, Map10, Map1a, Map1b, Map1lc3b, Map2, Map2k4, Map3k12, Map3k9, Map6d1, Mapk11, Mapk3, Mapre1, Mapre3, Mapt,
Mark2, Masp1, Maz, Mbl2, Mbnl3, Mboat2, Mcc, Mcemp1, Mecp2, Med13, Med22, Med9, Mef2d, Megf10, Megf6, Meis3, Meltf, Mest, Mettl8, Mex3a, Mfap3l, Mfn1, Mfn2, Mgmt, Mgst3,
Mical3, Mink1, Mis18a, Mix23, Mkln1, Mknk1, Mlh3, Mllt1, Mllt11, Mlxip, Mme, Mmp25, Mn1, Mnmip1, Mnt, Mocs1, Mpig6b, Mpp2, Mpp4, Mpped1, Mr1, Mre11a, Mrpl35, Mrpl52, Mrtfb,
Msantd2, Msantd3, Msrb1, Msrb3, Mtch2, Mtmr10, Mtmr14, Mtmr6, Mtr, Mturn, Mtus2, Mxra8, Mynn, Myo10, Myo1a, Myo3b, Myocd, Myog, Myrf, Myt1, N4bp3, Naa40, Naaladl2, Nab2, Nacc2,
Naif1, Nalcn, Nanos1, Nars1, Nat8l, Natd1, Ncald, Ncmap, Ncs1, Ndor1, Ndst1, Nedd4, Nedd4l, Nedd9, Nenf, Neto1, Neto2, Neu3, Neurod4, Nexmif, Nf1, Nfat5, Nfia, Nfix, Nfkbiz,
Nhlh1, Nicn1, Nipa2, Nipsnap2, Nkx2-5, Nlgn2, Nlgn3, Nlrp4e, Nme9, Nmnat2, Nmur1, Nod2, Nol12, Arc, Nol6, Nol9, Notch2, Notch3, Nova1, Npepl1, Nploc4, Npnt, Npr1, Nptx2, Npy,
Nr2f2, Nrip2, Nrn1, Nrros, Nt5m, Ntaq1, Ntrk2, Nuak1, Nudt12, Nudt4, Nup153, Nup62cl, Nus1, Nxf1, Obscn, Obsl1, Ogfod1, Ogg1, Olfm2, Olfm3, Onecut2, Opcml, Opn3, Opn5, Oprk1,
Ormdl1, Os9, Osbpl1a, Osbpl6, Osbpl7, Otub2, Padi1, Pafah1b1, Pafah1b2, Pagr1a, Pak2, Pak5, Pakap, Pank1, Paqr3, Paqr8, Parpbp, Parvb, Patl1, Pax2, Pax6, Pax8, Pbx2, Pcdh1, Pcdh17,
Pcdha1, Pcdha10, Pcdha11, Pcdha12, Pcdha2, Pcdha3, Pcdha4, Pcdha5, Pcdha6, Pcdha7, Pcdha8, Pcdha9, Pcdhac1, Pcdhac2, Pck2, Pclo, Pcsk2, Pcsk6, Pcyt2, Pdcl, Pde1b, Pde4a, Pdgfa, Pdia6, Pdk3,
Pdp1, Pdpk1, Pds5b, Peak1, Pef1, Peg3, Peli2, Per1, Per3, Pfas, Pfkfb2, Pfn1, Pgm2l1, Pgr, Phc2, Phf1, Phf14, Phf19, Phf20l1, Phf23, Phf24, Phf8, Phlpp2, Pi4k2a, Pi4k2b,
Pianp, Pign, Pik3c2a, Pik3cd, Pip4k2b, Pip5k1a, Pip5kl1, Pkdcc, Pklr, Pak1, Pkp2, Pla1a, Pla2r1, Plaa, Plag1, Plcb3, Plcb4, Plekha2, Plekha6, Plekha7, Plekhb1, Plekhg1, Plekhg2, Plekhg7-ps1, Plod2,
Plp2, Plpp5, Plscr4, Plxdc1, Plxna4, Plxnb1, Plxnc1, Pm20d2, Pmp2, Pnma2, Pnn, Poc1b, Podxl, Pogz, Pole3, Polr2a, Polr2f, Polr2j, Pou2f1, Pou2f2, Ppard, Ppfia2, Ppfia3, Ppm1g, Ppm1h,
Ppp1r12b, Ppp1r13l, Ppp1r15b, Ppp1r17, Ppp1r2, Ppp1r3b, Ppp1r3d, Ppp1r9b, Ppp3r2, Ppp6r1, Ppt1, Pptc7, Prdm2, Prdm5, Prdm9, Prdx3, Prelp, Mbp, Prickle1, Prkaca, Prkacb, Prkce, Prlr, Prmt8, Proser2,
Prpf38b, Prph2, Prr12, Prr14l, Prr18, Prr27, Prrc2b, Cap1, Prx, Psd3, Psmb7, Psmd9, Ptar1, Ptger3, Ptgfrn, Ptgir, Ptpn11, Ptpn9, Ptprn2, Ptpro, Ptpru, Pusl1, Pxmp4, Pycr2, Qki,
Qsox1, Qtrt2, R3hdm2, Rab11fip2, Rab11fip4, Rab14, Rab27a, Rab31, Rab36, Rab3a, Rab3b, Rab3gap2, Rab5a, Rab5b, Rab6b, Rac1, Rad23a, Rad51d, Rag1, Ranbp10, Rap2b, Rapgef6, Rarg, Rasgef1b, Rasgrf1,
Rasl10b, Rassf2, Rassf7, Rb1, Rbbp5, Rbm11, Rbm12, Rbm14, RBM23, Rbm24, Rbm33, Rbms3, Rbmx, Rbmxl1, Rbpms, Rcan1, Rcan2, Rd3, Rdx, Reep1, Reep3, Reln, Relt, Rer1, Ret,
Rftn2, Rfx3, Rfx7, Rfxap, Rgmb, Rgs18, Rgs3, Rgs5, Rgs9bp, Rhbg, Rhov, Rilp, Rims1, Rims3, Rims4, Riok2, Riox2, Ripk2, Ripk4, Rnaseh2c, Rnd2, Rnd3, Rnf112, Rnf115, Rnf121,
Rnf14, Rnf144a, Rnf169, Rnf19a, Rnf44, Rnpepl1, Rogdi, Rpl34, Rps6ka3, Rsbn1, RSPH3, Rtkn2, Rtl3, Rtl8b, Rtl9, Runx2, Runx3, Ruvbl2, Rxfp3, Rxra, Rxrb, S100pbp, S1pr1, S1pr3, SAGE1,
Samd12, Samd4b, Samd5, Samd8, Sanbr, Sart3, Sbk1, Sbno1, Scai, Scfd2, Scn7a, Scn9a, Scnm1, Sdc1, Sdk1, Sec14l2, Sec62, Seh1l, Sell, Sema3e, Sema4g, Sema6a, Sema6b, Sema6d, Sla,
Septin3, Septin6, Septin8, Serinc5, Serpinb13, Serpinb8, Sertad1, Setbp1, Setd1b, Setd2, Setd7, Wbp4, Sf3b4, Sfrp1, Sgcd, Sgms2, Sgsm2, Sgtb, Sh2b3, Sh2d5, Sh3bp5, Sh3d19, Sh3glb1, Sh3tc2, Shank2,
Shank3, Shisa2, Shisa6, Shisa7, Shisal1, Shoc2, Sidt1, Sigmar1, Sike1, Sim1, Sin3a, Sipa1l3, Sirt3, Six3, Skp1, Slain2, Slamf6, Slc12a2, Slc12a4, Slc12a5, Slc12a6, Slc12a7, Slc12a9, Slc16a2, Slc17a6,
Slc17a8, Slc17a9, Slc18a3, Rfc1, Slc1a4, Slc1a5, Slc22a23, Slc22a3, Slc23a1, Slc24a2, Slc24a3, Slc24a4, Slc25a12, Gda, Slc25a23, Slc25a34, Slc25a39, Slc25a43, Slc25a53, Slc26a1, Slc29a2, Slc2a3, Slc35c1, Slc36a4, Slc38a1,
Slc39a9, Slc44a1, Slc44a5, Slc4a11, Slc4a4, Slc5a9, Slc6a14, Slc6a2, Slc6a4, Slc6a9, Slc7a11, Slc7a2, Slc8a1, Slc8a2, Slc9a6, Slc9a9, Slco2b1, Slco4c1, Slitrk3, Smad3, Smad9, Smap1, Smarca5, Smc1a, Smdt1,
Smim14, Smpdl3b, Smyd5, Snai1, Snap25, Snph, Sntb1, Snx16, Snx33, Sobp, Socs4, Socs6, Sod3, Son, Sox12, Sp8, Spaca4, Spag1, Spag7, Spag9, Sparc, SPATA8, Spg11, Sphk1, Sphkap,
Spin1, Spink2, Spint2, Spire1, Spock1, Spock2, Spock3, Spopl, Spred2, Spred3, Sprr1a, Sprr3, Sptb, Spty2d1, Src, Srek1ip1, Srf, Srgap2, Srgap3, Srgn, Srp72, SRRM5, Srsf10, Srsf5, Ssr1,
St3gal1, St3gal2, St6galnac5, St6galnac6, St8sia1, St8sia4, Stac2, Stat3, Stau1, Stim1, Stk10, Stk16, Stk38l, Stmn1, Stmn3, Stn1, Strbp, Strn, Stx16, Stx1b, Stx6, Stxbp5l, Styx, Sumo2, Sun2,
Supt4a, Susd5, Susd6, Suv39h1, Sv2b, Svop, Syncrip, Syndig1, Syngap1, Synj1, Synpo2, Sypl2, Syt11, Syt15, Syt16, Syt2, Syt7, Tab3, Tacr1, Tacr2, Taf2, Tafa2, Tafa5, Tal1, Tbc1d14,
Tbc1d20, Tbc1d5, Tbl1xr1, Tbx3, Tbx5, Tcf21, Tcf4, TCL1B, Tead2, Tenm4, Tex2, Tex22, Tfap2b, Tfdp1, Tfeb, Tgfa, Tgfb1, Tgfb1i1, Tgfbr2, Tgm2, Tgm3, Tgm5, Thbs2, Thbs3, Thoc2,
Thrb, Tiam1, Tifab, Tigar, Tigd3, Tjap1, Tk1, Tlcd3a, Tldc2, Tlk2, Tm9sf1, Tmcc3, Tmed10, Tmed2, Tmem108, Tmem115, Tmem138, Tmem154, Tmem167b, Tmem169, Tmem185b, Tmem198, Tmem232, Tmem235, Tmem245,
Tmem248, Tmem25, Tmem250, Tmem33, Tmem43, Tmem47, Tmem64, Tmem67, Tmem9, Tmem98, Tmie, Tmod2, Tmppe, Tmprss11b, Tmprss11d, Tmt1b, Tmx1, Tmx3, Tnfaip2, Tnip1, Tnks, Tnnc1, Tnni1, Tnpo1, Tnpo2,
Tnrc6b, Tns3, Tns4, Tor2a, Tox3, Lcp1, Traf6, Tram1l1, Tram2, Trappc3, Trdmt1, Trhde, Trim17, Trim2, Trim24, Trim46, Trim58, Trim62, Trim66, TRL-AAG2-3, Trp53inp2, Trpc3, Trpc4, Trpm8, Tslp,
Tspan10, Tspan11, Tspan18, Tspan33, Tspan5, Ttbk1, Ttc8, Ttll2, Ttyh1, Ttyh2, Tub, Tubb3, Twsg1, Txk, Txlnb, Txnip, Txnl4b, U2surp, Uba6, Ubald1, Ubap2l, Ube2h, Ube2k, Ube2l3, Ube2ql1,
Ube3b, Ubiad1, Ubn2, Ubox5, Ubr1, Ubtf, Ubxn10, Ubxn4, Ubxn7, Uggt1, Ugt2a1, Ugt2a2, Uhmk1, Ulk1, Unc13a, Unc5d, Usp13, Usp31, Usp46, Usp51, UTP14C, Uvrag, Vamp7, Vangl2, Vars1,
Vash1, Vat1, Vav2, Vax1, Vdac1, Vgll1, Vip, Vit, Vnn1, Vps13b, Vps13c, Vsir, Vti1a, Vwa8, Wasf2, Wdr45b, Wdr81, Wdtc1, Wnt5b, Wscd1, Wscd2, Wtap, Xiap, Xkr6, Xkrx,
Xpnpep2, Xpnpep3, Xpr1, Xylt1, Yae1d1, Ykt6, Yme1l1, Yod1, Ypel4, Ythdf2, Ywhae, Ywhah, Zbtb10, Zbtb17, Zbtb34, Zbtb38, Zbtb4, Zbtb44, Zbtb46, Zbtb7a, Zbtb7b, Zc3h4, Zc3h7b, Zc4h2, Zcchc10,
Zcchc24, Zdhhc18, Zdhhc2, Zdhhc3, Zdhhc9, Zfat, Zfhx2, Zfhx4, Zfp12, Zfp148, Zfp202, Zfp207, Zfp3, Zfp365, Zfp385a, Zfp385c, Zfp407, Zfp46, Zfp488, Zfp507, Zfp518b, Zfp609, Zfp618, Zfp652, Zfp661,
Zfp704, Zfp91, Zfyve26, Zic1, Zic4, Zik1, Zkscan3, Zkscan8, ZNF25, ZNF324B, ZNF395, ZNF398, ZNF444, ZNF565, ZNF581, ZNF585B, ZNF831, Znrf1, Zscan2, Zscan22
